Organism: Homo sapiens
Source: Probes & Drugs

Targets (47):
- ALOX15 (arachidonate 15-lipoxygenase): biochemical pActivity 4.7
- ALOX5 (arachidonate 5-lipoxygenase): modulator; biochemical pActivity 7.05; cellular pActivity 7.14
- ALOX5AP (arachidonate 5-lipoxygenase activating protein): inhibitor; biochemical pActivity 7.58; cellular pActivity 7.72
- AMPC: biochemical pActivity 5.4
- APEX1 (apurinic/apyrimidinic endodeoxyribonuclease 1): biochemical pActivity 4.47
- BLM (BLM RecQ like helicase): biochemical pActivity 4.5
- CASP7 (caspase 7): biochemical pActivity 4.8
- CHRM1 (cholinergic receptor muscarinic 1): biochemical pActivity 6.65
- CYP1A2 (cytochrome P450 family 1 subfamily A member 2): biochemical pActivity 4.55
- CYP2C19 (cytochrome P450 family 2 subfamily C member 19): biochemical pActivity 4.4
- CYP2C9 (cytochrome P450 family 2 subfamily C member 9): biochemical pActivity 5.05
- CYP3A4 (cytochrome P450 family 3 subfamily A member 4): biochemical pActivity 4.75
- FBXO3 (F-box protein 3): biochemical pActivity 4.45
- FTL (ferritin light chain): biochemical pActivity 5.5
- GMNN (geminin DNA replication inhibitor): biochemical pActivity 5.0
- HIF1A (hypoxia inducible factor 1 subunit alpha): biochemical pActivity 4.5
- HPGD (15-hydroxyprostaglandin dehydrogenase): biochemical pActivity 4.62
- HSD17B10 (hydroxysteroid 17-beta dehydrogenase 10): biochemical pActivity 5.0
- KDM4E (lysine demethylase 4E): biochemical pActivity 4.4
- KMT2A (lysine methyltransferase 2A): biochemical pActivity 4.05
- LEF: biochemical pActivity 4.55
- LMNA (lamin A/C): biochemical pActivity 4.85
- LTC4S (leukotriene C4 synthase): cellular pActivity 5.52
- MAPK1 (mitogen-activated protein kinase 1): biochemical pActivity 4.7
- MAPT (microtubule associated protein tau): biochemical pActivity 4.45
- MEN1 (menin 1): biochemical pActivity 5.38
- MPEG1 (macrophage expressed 1): cellular pActivity 5.66
- MTOR (mechanistic target of rapamycin kinase): cellular pActivity 5.28
- NFKB1 (nuclear factor kappa B subunit 1): biochemical pActivity 4.9
- NFO: biochemical pActivity 4.9
- NPSR1 (neuropeptide S receptor 1): biochemical pActivity 4.75
- PMP22 (peripheral myelin protein 22): biochemical pActivity 4.47
- POLB (DNA polymerase beta): biochemical pActivity 4.4
- PPARA (peroxisome proliferator activated receptor alpha): antagonist; biochemical pActivity 6.0
- PTGES (prostaglandin E synthase): biochemical pActivity 5.8; cellular pActivity 5.61
- PTGES2 (prostaglandin E synthase 2): biochemical pActivity 5.8
- PTGS1 (prostaglandin-endoperoxide synthase 1): biochemical pActivity 5.1
- PTGS2 (prostaglandin-endoperoxide synthase 2): biochemical pActivity 4.24
- RECQL (RecQ like helicase): biochemical pActivity 4.55
- REP: biochemical pActivity 4.67
- RORC (RAR related orphan receptor C): biochemical pActivity 4.7
- SKA: biochemical pActivity 5.98
- TBXAS1 (thromboxane A synthase 1): biochemical pActivity 5.7
- THPO (thrombopoietin): biochemical pActivity 5.0
- TP53 (tumor protein p53): biochemical pActivity 4.6
- TSHR (thyroid stimulating hormone receptor): biochemical pActivity 5.4
- USP2 (ubiquitin specific peptidase 2): biochemical pActivity 4.59

Compound: MK-886
